Organism: Mus musculus
Source: miEAA, miRTarBase mature

microRNAs (5):
mmu-miR-125a-5p, mmu-miR-125b-5p, mmu-miR-223-3p, mmu-miR-351-5p, mmu-miR-9-5p

microRNA set: Antxr2
